# TRANK1

Organism: Homo sapiens
Source: miEAA, miRTarBase mature

microRNAs (2):
- hsa-miR-335-5p
- hsa-miR-26b-5p
